Organism: Mus musculus
Source: Gene Ontology annotations
Aspect: molecular function
Evidence codes: IBA biological aspect of ancestor; IDA direct assay; IEA electronic annotation; ISO sequence orthology; ISS sequence or structural similarity

Genes annotated directly (3):
- Zcchc4 (zinc finger, CCHC domain containing 4): enables, IEA; ISS; IBA; ISO
- Mettl5 (methyltransferase 5, N6-adenosine): enables, IDA PMID:32783360; IBA; IEA; ISO
- Tfb2m (transcription factor B2, mitochondrial): enables, ISS; IEA

GO term: rRNA (adenine-N6-)-methyltransferase activity
Catalysis of the reaction: adenosine in rRNA + S-adenosyl-L-methionine = H+ + N(6)-methyladenosine in rRNA + S-adenosyl-L-homocysteine.
Identifier: GO:0008988
Parent terms: is a N-methyltransferase activity; is a rRNA (adenine) methyltransferase activity
